Set: Small Spleen (MP:0000692)
Species: Mus musculus
Database: Enrichr library KOMP2 Mouse Phenotypes 2022
Set type: genes associated with a phenotype
Resource: https://www.mousephenotype.org/

Genes (126):
Tnfrsf11b, Sstr2, Adamtsl3, Hps6, Top2a, Got2, Pknox2, Ubqln4, Foxr1, Cdcp2, Arg2, Nsd3, Skida1, Kdm3a, Lhcgr, Slc12a5, Kif9, Arl16, Prdm8, Mgst2, Ilrun, Pah, Bnip5, Jade2, Epha3,
Odad2, Maf, Prss33, Pspc1, Ebf1, Kdm1a, Pcm1, Top2b, Ppil1, Ptp4a3, Cacna2d2, Slc4a10, Anxa1, Hook1, Calb1, Notum, Camk4, Card11, Psd, Rnase11, Eya2, Plxnc1, Tnfaip8l1, Phrf1, M6pr,
Dagla, Tcf21, Lamp1, Aloxe3, Septin5, Arhgap28, Msto1, Six1, Vps13b, Ccn3, Ebf2, Col27a1, Afdn, Pcgf2, Stag1, Nlrx1, Asic2, Srd5a2, Ccdc25, Cacna2d1, Mettl14, Amelx, Galnt13, Ica1, Adnp2,
Tmem248, Krtap7-1, Phka1, Ccdc124, Nexmif, Rbm20, Polq, Naa10, Colec12, Gpatch3, Duox2, Drd3, Kcnt2, Ptp4a1, Tle3, Katnal2, Tmem225, Ephb1, Kcnt1, Med28, Rfk, Hectd3, Evc2, Tmem45a, Timp4,
Klhl1, Blnk, Eif2ak2, Nucb1, Rabgap1, Arhgef2, Fkbp11, Rnase13, Pttg1, Neurl4, Wnt2b, Ephb2, Apobec1, Amtn, Plxna4, Mcl1, Pebp1, Champ1, Gabra5, Msi2, Garem1, Zbtb16, Ddost, Nol3, Cxadr,
Cst6
